Organism: Homo sapiens
Source: DSigDB
Evidence: ChEMBL activity

Targets (2):
- EHMT2 (euchromatic histone lysine methyltransferase 2): Potency 2238.7 nM
- MAPT (microtubule associated protein tau): Potency 17782.8 nM

Compound: Lavendustin A
